Disease: Bronchial Hyperreactivity
Species: Homo sapiens
Database: Rat Genome Database disease ontology annotations
Description: Tendency of the smooth muscle of the tracheobronchial tree to contract more intensely in response to a given stimulus than it does in the response seen in normal individuals. This condition is present in virtually all symptomatic patients with asthma. The most prominent manifestation of this smooth muscle contraction is a decrease in airway caliber that can be readily measured in the pulmonary function laboratory.
Identifier: DOID:9000772
Synonyms: Bronchial Hyperreactivities
Parent terms: is a bronchial disease
Evidence codes: EXP inferred from experiment; IAGP association of genotype and phenotype; IDA direct assay; IEA electronic annotation; IEP expression pattern; IMP mutant phenotype; ISO sequence orthology

Genes annotated directly (49):
- ADAM33 (ADAM metallopeptidase domain 33): EXP from CTD PMID:17061022; IEA from GAD PMID:15118671
- CALCA (calcitonin related polypeptide alpha): EXP from CTD PMID:15127121
- CCL11 (C-C motif chemokine ligand 11): ISO PMID:15236177
- CCL13 (C-C motif chemokine ligand 13): ISO from CTD PMID:12388339
- CCL2 (C-C motif chemokine ligand 2): EXP from CTD PMID:12388339
- CCL7 (C-C motif chemokine ligand 7): ISO PMID:18490489
- CCR2 (C-C motif chemokine receptor 2): ISO PMID:10438957
- CD14 (CD14 molecule): IAGP PMID:17196641
- CTLA4 (cytotoxic T-lymphocyte associated protein 4): IAGP PMID:12114354
- CXCL1 (C-X-C motif chemokine ligand 1): EXP from CTD PMID:12388339
- CYSLTR1 (cysteinyl leukotriene receptor 1): ISO PMID:16238585
- DPP10 (dipeptidyl peptidase like 10): IAGP PMID:19951440
- ESR1 (estrogen receptor 1): IAGP PMID:16522460
- GATA3 (GATA binding protein 3): ISO PMID:20118299
- ICAM1 (intercellular adhesion molecule 1): EXP from CTD PMID:17014439
- IFNG (interferon gamma): ISO PMID:8690457
- IL10 (interleukin 10): IEP PMID:20406594
- IL13 (interleukin 13): EXP from CTD PMID:12654629; ISO PMID:12669034; ISO PMID:15236177 | susceptibility, IAGP PMID:11588017
- IL15 (interleukin 15): IEP PMID:18394133
- IL17A (interleukin 17A): IEP PMID:12814161; ISO PMID:20413629
- IL18 (interleukin 18): ISO PMID:11766995
- IL18RAP (interleukin 18 receptor accessory protein): IAGP PMID:18774397
- IL1B (interleukin 1 beta): ISO PMID:14754758
- IL1RN (interleukin 1 receptor antagonist): EXP from CTD PMID:14754758; IDA PMID:14754758
- IL21R (interleukin 21 receptor): ISO PMID:17920666
- IL33R (interleukin 33 receptor): EXP from CTD PMID:32777237
- IL4R (interleukin 4 receptor): ISO PMID:16890766
- IL5 (interleukin 5): ISO PMID:9712797 | treatment, ISO PMID:10471622
- ITGB3 (integrin subunit beta 3): IAGP PMID:15817799
- MIF (macrophage migration inhibitory factor): ISO PMID:17373669
- MMP9 (matrix metallopeptidase 9): IMP PMID:19940022
- MS4A2 (membrane spanning 4-domains A2): susceptibility, IAGP PMID:17430357
- NGF (nerve growth factor): EXP from CTD PMID:22871964
- NOS2 (nitric oxide synthase 2): ISO PMID:11076311; ISO PMID:17607157; ISO PMID:20430162
- NOS3 (nitric oxide synthase 3): ISO PMID:16714207
- PTGS1 (prostaglandin-endoperoxide synthase 1): EXP from CTD PMID:17508966
- SCGB1A1 (secretoglobin family 1A member 1): ISO PMID:11597923
- SELP (selectin P): IAGP PMID:12929084
- SERPINA1 (serpin family A member 1): IAGP PMID:28947017
- SFTPA1 (surfactant protein A1): ISO PMID:14748931
- SFTPB (surfactant protein B): ISO PMID:14748931
- SFTPC (surfactant protein C): ISO PMID:14748931
- SFTPD (surfactant protein D): ISO PMID:12882759; ISO PMID:14748931
- TAC1 (tachykinin precursor 1): EXP from CTD PMID:16777450
- TACR1 (tachykinin receptor 1): ISO PMID:15272104; ISO PMID:18063836
- TLR4 (toll like receptor 4): ISO PMID:20007931
- TNF (tumor necrosis factor): IAGP PMID:17196641
- TRPA1 (transient receptor potential cation channel subfamily A member 1): EXP from CTD PMID:19458046
- VIP (vasoactive intestinal peptide): EXP from CTD PMID:15127121

Shown not to apply (1):
- HNMT (histamine N-methyltransferase): no association, IAGP PMID:15693910
